Set: Integrin cell surface interactions
Species: Homo sapiens
Database: Harmonizome dataset Reactome Pathways 2024
Link: https://reactome.org/PathwayBrowser/#/R-HSA-216083
Set type: pathway
Association: protein-pathway associations from curated pathways
Measurement: association by literature curation

Genes (85):
AGRN BSG CD44 CD47 CDH1 COL10A1 COL13A1 COL16A1 COL18A1 COL1A1 COL1A2 COL23A1 COL2A1 COL3A1 COL4A1 COL4A2 COL4A3 COL4A4 COL4A5 COL4A6 COL5A1 COL5A2 COL5A3 COL6A1 COL6A2
COL6A3 COL6A5 COL6A6 COL7A1 COL8A1 COL8A2 COL9A1 COL9A2 COL9A3 COMP F11R FBN1 FGA FGB FGG FN1 HSPG2 IBSP ICAM1 ICAM2 ICAM3 ICAM4 ICAM5 ITGA1 ITGA10
ITGA11 ITGA2 ITGA2B ITGA3 ITGA4 ITGA5 ITGA6 ITGA7 ITGA8 ITGA9 ITGAD ITGAE ITGAL ITGAM ITGAV ITGAX ITGB1 ITGB2 ITGB3 ITGB5 ITGB6 ITGB7 ITGB8 JAM2 JAM3
KDR LUM MADCAM1 PECAM1 SPP1 THBS1 TNC VCAM1 VTN VWF
